# MP:0001973 increased thermal nociceptive threshold

Organism: Mus musculus
Source: Enrichr library MGI Mammalian Phenotype 2017
Set type: genes associated with a phenotype

Genes (87):
- Abcc4 (ATP-binding cassette, sub-family C member 4)
- Adora2a (adenosine A2a receptor)
- Bambi (BMP and activin membrane-bound inhibitor)
- C1ORF159
- Cacna1b (calcium channel, voltage-dependent, N type, alpha 1B subunit)
- Cacna2d3 (calcium channel, voltage-dependent, alpha2/delta subunit 3)
- Capn7 (calpain 7)
- Cdca8 (cell division cycle associated 8)
- Cdk5r1 (cyclin dependent kinase 5, regulatory subunit 1)
- Clcn6 (chloride channel, voltage-sensitive 6)
- Cnr1 (cannabinoid receptor 1)
- Ctsc (cathepsin C)
- Drgx (dorsal root ganglia homeobox)
- Faah (fatty acid amide hydrolase)
- Fmr1 (fragile X messenger ribonucleoprotein 1)
- Frzb (frizzled-related protein)
- Fxr2 (FMR1 autosomal homolog 2)
- Gbx1 (gastrulation brain homeobox 1)
- Git2 (GIT ArfGAP 2)
- Gpr3 (G-protein coupled receptor 3)
- Gria3 (glutamate receptor, ionotropic, AMPA3 (alpha 3))
- Gria4 (glutamate receptor, ionotropic, AMPA4 (alpha 4))
- Grik5 (glutamate receptor, ionotropic, kainate 5 (gamma 2))
- Grk5 (G protein-coupled receptor kinase 5)
- Grm5 (glutamate receptor, metabotropic 5)
- Hdac4 (histone deacetylase 4)
- Hdc (histidine decarboxylase)
- Hmgn3 (high mobility group nucleosomal binding domain 3)
- Hoxb8 (homeobox B8)
- Hoxd1 (homeobox D1)
- Htr1f (5-hydroxytryptamine (serotonin) receptor 1F)
- Htr7 (5-hydroxytryptamine (serotonin) receptor 7)
- Il10 (interleukin 10)
- Ireb2 (iron responsive element binding protein 2)
- Kcna6 (potassium voltage-gated channel, shaker-related, subfamily, member 6)
- Kcnip3 (Kv channel interacting protein 3, calsenilin)
- Kmt5b (lysine methyltransferase 5B)
- Lep (leptin)
- Lgals1 (lectin, galactose binding, soluble 1)
- Lpar5 (lysophosphatidic acid receptor 5)
- Lxn (latexin)
- Mcph1 (microcephaly, primary autosomal recessive 1)
- Mecp2 (methyl CpG binding protein 2)
- Mgll (monoglyceride lipase)
- Mrgprd (MAS-related GPR, member D)
- Nav2 (neuron navigator 2)
- Ndn (necdin, MAGE family member)
- Nf2 (neurofibromin 2)
- Nfkb1 (nuclear factor of kappa light polypeptide gene enhancer in B cells 1, p105)
- Npepps (aminopeptidase puromycin sensitive)
- Ntsr2 (neurotensin receptor 2)
- Oprm1 (opioid receptor, mu 1)
- P2rx3 (purinergic receptor P2X, ligand-gated ion channel, 3)
- P2rx6 (purinergic receptor P2X, ligand-gated ion channel, 6)
- Pcsk2 (proprotein convertase subtilisin/kexin type 2)
- Pirt (phosphoinositide-interacting regulator of transient receptor potential channels)
- Ppm1f (protein phosphatase 1F (PP2C domain containing))
- Prkar1b (protein kinase, cAMP dependent regulatory, type I beta)
- Prokr1 (prokineticin receptor 1)
- Ptgs1 (prostaglandin-endoperoxide synthase 1)
- Ptgs2 (prostaglandin-endoperoxide synthase 2)
- Ptprz1 (protein tyrosine phosphatase receptor type Z, polypeptide 1)
- Rab18 (RAB18, member RAS oncogene family)
- Rac3 (Rac family small GTPase 3)
- Rars1 (arginyl-tRNA synthetase 1)
- Retreg1 (reticulophagy regulator 1)
- Scn9a (sodium channel, voltage-gated, type IX, alpha)
- Slc12a5 (solute carrier family 12, member 5)
- Slc33a1 (solute carrier family 33 (acetyl-CoA transporter), member 1)
- Slc6a2 (solute carrier family 6 (neurotransmitter transporter, noradrenalin), member 2)
- Smc6 (structural maintenance of chromosomes 6)
- Sod1 (superoxide dismutase 1, soluble)
- THUMPD3-AS1
- Tlr4 (toll-like receptor 4)
- Tpp1 (tripeptidyl peptidase I)
- Trpa1 (transient receptor potential cation channel, subfamily A, member 1)
- Trpc6 (transient receptor potential cation channel, subfamily C, member 6)
- Trpm3 (transient receptor potential cation channel, subfamily M, member 3)
- Trpm8 (transient receptor potential cation channel, subfamily M, member 8)
- Trpv1 (transient receptor potential cation channel, subfamily V, member 1)
- Trpv3 (transient receptor potential cation channel, subfamily V, member 3)
- Trpv4 (transient receptor potential cation channel, subfamily V, member 4)
- Uchl1 (ubiquitin carboxy-terminal hydrolase L1)
- Ucp2 (uncoupling protein 2 (mitochondrial, proton carrier))
- Vwa1 (von Willebrand factor A domain containing 1)
- Whrn (whirlin)
- Zfp106 (zinc finger protein 106)
